microRNA: rno-miR-124-5p
Species: Rattus norvegicus
Database: miRDB v6.0
Method: targets predicted by MirTarget, scored from 50 to 100; a score above 80 is most likely real

Predicted targets, score 80 to 90 (36):
- Atp1b1 (ATPase Na+/K+ transporting subunit beta 1)
- B3galt5 (Beta-1,3-galactosyltransferase 5)
- Batf (basic leucine zipper ATF-like transcription factor)
- C18h5orf63 (similar to human chromosome 5 open reading frame 63)
- Caprin1 (cell cycle associated protein 1)
- Ccdc82 (coiled-coil domain containing 82)
- Cd24 (CD24 molecule)
- Cd53 (Cd53 molecule)
- Cfap52 (cilia and flagella associated protein 52)
- Dcph1 (damage control phosphatase 1)
- Ddias (DNA damage-induced apoptosis suppressor)
- Dpp4 (dipeptidylpeptidase 4)
- Drc4 (dynein regulatory complex subunit 4)
- Foxg1 (forkhead box G1)
- Gosr2 (golgi SNAP receptor complex member 2)
- Gtf3c2 (general transcription factor IIIC subunit 2)
- Hnrnpf (heterogeneous nuclear ribonucleoprotein F)
- Irf5 (interferon regulatory factor 5)
- Kcnh5 (potassium voltage-gated channel subfamily H member 5)
- Kdm4c (lysine demethylase 4C)
- Map4k3 (mitogen-activated protein kinase kinase kinase kinase 3)
- Mdh1b (malate dehydrogenase 1B)
- Mtdh (metadherin)
- Nphp4 (nephrocystin 4)
- Nxph1 (neurexophilin 1)
- P4hb (prolyl 4-hydroxylase subunit beta)
- Ppcdc (phosphopantothenoylcysteine decarboxylase)
- Psap (prosaposin)
- Rab30 (RAB30, member RAS oncogene family)
- Rhov (ras homolog family member V)
- Ssh2 (slingshot protein phosphatase 2)
- Strbp (spermatid perinuclear RNA binding protein)
- Tasp1 (taspase 1)
- Tfap2a (transcription factor AP-2 alpha)
- Zfp799 (zinc finger protein 799)
- Zswim4 (zinc finger, SWIM-type containing 4)

Predicted targets, score 90 to 100 (10):
- Celf1 (CUGBP, Elav-like family member 1)
- Chsy1 (chondroitin sulfate synthase 1)
- Cops2 (COP9 signalosome subunit 2)
- Coxfa4 (cytochrome c oxidase associated subunit FA4)
- Fbxo43 (F-box protein 43)
- Kctd13 (potassium channel tetramerization domain containing 13)
- Mef2a (myocyte enhancer factor 2a)
- Mmadhc (metabolism of cobalamin associated D)
- Tlk2 (tousled-like kinase 2)
- Txnrd1 (thioredoxin reductase 1)
